Organism: Mus musculus
Source: Gene Ontology annotations
Aspect: molecular function
Evidence codes: IBA biological aspect of ancestor; IDA direct assay; IEA electronic annotation; IMP mutant phenotype; ISO sequence orthology; ISS sequence or structural similarity

Genes annotated directly (4):
- Fnta (farnesyltransferase, CAAX box, alpha): enables, IDA PMID:14622576
- Ptar1 (protein prenyltransferase alpha subunit repeat containing 1): contributes to, IBA
- Rabggta (Rab geranylgeranyl transferase, a subunit): contributes to, IMP (part of protein geranylgeranylation) PMID:10737774; IBA | enables, IMP PMID:10737774; IEA; ISO
- Rabggtb (Rab geranylgeranyl transferase, b subunit): contributes to, IMP (part of protein geranylgeranylation) PMID:10737774; IBA | enables, IEA; ISS; ISO

GO term: Rab geranylgeranyltransferase activity
Catalysis of the reaction: 2 geranylgeranyl diphosphate + protein-cysteine = 2 S-geranylgeranyl-protein + 2 diphosphate. This reaction is the formation of two thioether linkages between the C-1 atom of the geranylgeranyl groups and two cysteine residues within the terminal sequence motifs XXCC, XCXC or CCXX. Known substrates include Ras-related GTPases of a single family and the Rab family.
Identifier: GO:0004663
Synonyms: geranylgeranyl-diphosphate,geranylgeranyl-diphosphate:protein-cysteine geranyltransferase activity; GGTase-II activity; GGTaseII activity; protein geranylgeranyltransferase type II activity; Rab-protein geranylgeranyltransferase activity; RabGGTase activity
Parent terms: is a protein geranylgeranyltransferase activity
